ATRIP
Homo sapiens, Harmonizome dataset Pathway Commons Protein-Protein Interactions

ATR interacting protein. This gene encodes an essential component of the DNA damage checkpoint. The encoded protein binds to single-stranded DNA coated with replication protein A. The protein also interacts with the ataxia telangiectasia and Rad3 related protein kinase, resulting in its accumulation at intranuclear foci induced by DNA damage. Multiple transcript variants encoding different isoforms have been found for this gene. [provided by RefSeq, Aug 2012] (NCBI Entrez Gene Database, 84126)

Link: http://www.ncbi.nlm.nih.gov/gene/84126
Set type: interacting protein
Association: protein-protein associations from low-throughput or high-throughput protein-protein interaction data
Measurement: association by data aggregation

Genes (69):
ATM, ATR, BRCA1, CCNA2, CCNE1, CDC45, CDC6, CDC7, CDK1, CDK2, CDK4, CDK9, CEP164, CHEK1, CINP, CLK2, CLSPN, DBF4, FAAP100, FAAP24, FANCA, FANCB, FANCC, FANCD2, FANCE,
FANCF, FANCG, FANCI, FANCL, HERC2, HES1, HNRNPUL1, IFT20, IKBKG, MCM10, MCM2, MCM3, MCM4, MCM5, MCM6, MCM7, MCM8, MDM2, MSH2, NBN, ORC1, ORC2, ORC3, ORC4, ORC5,
ORC6, PRKDC, RIBC2, RPA1, RPA2, RPA3, RRM2B, SFN, SUMO2, TIMELESS, TOPBP1, UBC, UBE2T, YWHAB, YWHAE, YWHAG, YWHAH, YWHAQ, YWHAZ
